Organism: Homo sapiens
Source: KEA3, ARCHS4.coexp library
Content: genes co-expressed with the kinase across public RNA-seq samples

Co-expressed genes (300):
LRRC4B, ARHGAP33, SYN1, PHYHIP, APLP1, KIF1A, B3GAT1, CAMKV, PKD1, FBXO41, CLSTN1, TUBB4A, KCTD17, SLC6A17, CHD5, CLIP3, NPTXR, ADGRL1, AGAP3, SYN2, RBFOX1, CELF3, MAPRE3, ABHD8, CLSTN3,
CAMK2B, TPPP, FBXO2, PRRT1, ITPK1, HPCAL4, PIP4K2B, CADM4, BSN, SYNGR1, CEP170B, MAP1A, RNF208, SV2A, SEZ6L2, ATN1, ABR, PRKCG, ATP1A3, THRA, SMIM10L2B, ADGRB2, GRIN1, KCNC3, EVI5L,
DIRAS2, HPCA, SMIM10L2A, NCDN, PPP1R9B, AK5, TAFA5, HRH3, PTPN5, CNTNAP1, UNC5A, CAMKK2, SLC17A7, YWHAG, KIFC2, SLC25A22, PAQR6, TOM1L2, ASPNAT, PPP2R2C, APP, IGSF8, NLGN2, CPLX1, CRTC1,
GABBR1, SLC4A3, CA11, BRSK2, VAMP2, NRGN, ADCY5, KIF3C, KIF5A, CBARP, ARHGEF25, PITPNM3, SPTBN2, FAM131B, CAMTA2, SLC25A23, DIRAS1, DDN, CRACDL, JPH3, CHRM4, ADAM11, CAMKK1, DYNLL2, SYT7,
KCNS1, GAS7, BTBD2, NGEF, PNMA8B, PRKAR1B, OLFM1, FBXL19, CDK18, CDK5R2, FAM168A, PIP5K1C, GABRD, KCNC1, AGAP1, SOWAHA, APBA1, TEF, NSMF, SEPTIN5, DUSP8, STXBP1, GIT1, GRIK5, PPP2R5B,
SYNDIG1L, TMEM130, SGSM2, NRXN2, RUNDC3A, KCNK4, LRP3, SNPH, SHANK1, CAMK2A, RAB6B, TMEM278, TMEM151B, CBX7, DLG4, CACNG7, RASD2, ABCA2, MAPT, ADCY1, LYNX1, PDE1B, MTSS2, RAP1GAP, TNK2,
PPFIA3, SNAP91, GDI1, SYNGAP1, HCN2, PI4KA, NDRG2, KCNJ9, UNC13A, STMN3, ATP1A2, PHF24, KCNA2, SYP, SH2D5, PPFIA4, KCNQ2, ARNT2, MGAT3, SRRM3, SPTBN4, SRCIN1, C2CD4C, CALY, CHRM1,
SCN4B, PIANP, FBXL16, KNDC1, FAM171A2, PSD, NCS1, CPLX2, MGAT5B, PANX2, ELFN2, MAP3K10, DGKZ, LMTK1, KLC2, CADM3, SCN2B, JPH4, FAM163B, RAB3A, GPR162, PACS2, CHST1, SBF1, SULT4A1,
FAM219A, RNF112, PDXP, APC2, RAB11FIP4, B4GALNT4, MPPED1, STX1B, PNCK, CTIF, KCNT1, DNAJC6, MMP17, SNCB, NAPB, IQSEC2, ARF3, PRR36, TMEM132A, MAPK8IP2, RIMS3, TTBK1, CTNND2, ARHGEF4, PRRT2,
RPH3A, NYAP1, DLGAP3, CEND1, TMEM179, MTURN, ELAVL3, CALM3, PPP3R1, KCNH3, PRKCZ, LGI3, CDH22, ATP2B3, MCF2L, ADGRB1, GNG7, GDF1, ASPHD1, LRTM2, CAMK2N1, PLEKHB1, PALM, TMEM151A, WNK2,
MEGF8, NDRG4, IDS, MAPK8IP1, REEP2, TMEM59L, DAB2IP, MBP, IQSEC3, PACSIN1, ATP9A, SLC22A17, CASKIN1, GRIN2C, AGAP2, APBB1, BRSK1, RIMS4, VSTM2L, GNAO1, SLC8A2, RAPGEF4, DNAJB2, PDE2A, SCAMP5,
ANKRD24, PDZD4, ARHGDIG, EPB41L1, RBFOX3, SHC3, MAPK11, ATP13A2, KCNJ4, SEPTIN3, KIAA0513, DNM1, FAIM2, ATP2B2, LINGO1, NSG2, ACAP3, SLC12A5, SPTAN1, CERS1, MAPK8IP3, EEF1A2, ADORA1, CTXN1, MINK1

Kinase: LMTK3 (lemur tail kinase 3)
